FLUOROMETHOLONE ACETATE
Homo sapiens, DSigDB

Evidence: approved drug, PubChem bioassay activity

Targets (1):
- NR3C1 (nuclear receptor subfamily 3 group C member 1)
